# TTF1 (transcription termination factor 1)

Organism: Homo sapiens
Source: ChEA3 tissue library, ovary
Content: genes co-expressed with the factor in samples of this tissue

Co-expressed genes (300):
RP11-312J18.5, RP11-77K12.7, RP11-485M7.1, RPL7AP73, RP11-341G5.2, TRAF6P1, PGAM1P12, CTD-2248H3.1, C1DP4, GPR101, AZU1P1, OR7E111P, RPL12P30, RPS10P20, RP11-486O13.3, CFAP144P2, IGHV3-25, TRIM63, AL356585.1, AL356585.2, RP11-46B11.2, GEMIN8P4, PRDX2P2, MTND5P27, MTND1P8,
AC000374.1, NDUFAF4P1, MEIG1, OR4A48P, RP11-369G6.2, ASMT, DDX11L9, GAPDHP70, BNIP3P27, PGAM1P9, RP11-757G14.3, RPAP1, SIRPD, GAPDHP47, CAV3, HNRNPA1P53, AL365273.1, BNIP3P37, PGAM1P10, IGLL3P, NUDT7, AC010240.2, ENPP7P12, RP11-686D22.7, RP11-52B19.10,
RP3-347M6.2, GNPDA2, MAP1LC3BP1, C9orf78, RP11-490H24.5, RP11-456J20.1, CTD-2102P23.1, RP11-409C19.2, RP11-464D20.2, RP11-1G11.2, PHB1P5, RP11-446E24.4, MTCO1P18, GCNT1P1, RP11-113A11.1, RP11-631M6.2, PLA2G2C, RP11-474D14.2, PNLIPP1, LL0XNC01-116E7.5, FTLP14, CARD8, RP11-455G16.1, RP11-145E5.5, RP11-1099M24.7,
CARM1LP, CBX1P2, RP11-386M24.4, MTCO1P11, TREH, MYL4, RP11-124D2.7, RP11-325E14.5, RP11-229P13.27, TAF3, GBA1LP, FAM9A, PTMAP4, RP1-95L4.2, CDHR3, GAPDHP38, AC092798.2, LL0XNC01-16G2.1, ZNF418, RP13-582O9.6, FABP5P11, AC006116.27, RP11-381E24.1, CELP, KARS1P3,
KLF4P1, RP11-678L1.1, RP11-655B23.1, RPL5P13, TBX19, ATF4P3, ZNF705D, RP11-570L14.1, AC067945.3, POLR3GP1, MACIR, AHCYP7, TMEM143, RBM28, ZBTB8OSP2, HMGCLL1, KBTBD12, PGAM1P6, TAL1, MTHFD2P1, VSX1, RP3-375P9.2, TLK1, BPIFB4, TEX9,
GGT8P, NDE1P2, SUCLG2P4, SIRT2, TRAPPC6B, AL135791.1, RP11-797H7.1, TMPRSS7, RP11-603B24.1, RP11-192C21.1, RP11-791G16.2, TAS2R64P, RP11-163E9.2, HACL1, TGFBR3, NOL6, RWDD4P2, COG7, RP13-75G22.1, ASB11, RP11-266I3.1, GABRB2, YBX1P10, ABHD1, NUP160,
USB1, MPZ, RXYLT1, NALCN, KCTD11, CFAP73, GAPDHP55, PABPC1P1, MDS2, AP000357.4, ZSCAN9, BCRP2, TBL1Y, MCM6, TBC1D3, FAM8A6P, LSM10, ANXA2R, SPAG8, KRT18P63, USP17L15, TMEM80, JPH1, CETN2, MYL6P5,
ZNF660, RP11-321N4.5, TBC1D3C, TRIM21, DCAF1, NUDT22, RP11-480I12.9, PAICS, PXDC1, KCTD9P5, TEX14, IFT25, RP11-788M5.3, TTLL9, RNF185, UBE2MP1, ATAT1, TLE1, ELOCP33, RP11-249L21.4, CTC-232P5.4, RP11-341N2.5, RP11-315D13.1, RP11-63K6.1, CRADD,
RP11-10L12.2, OR52N2, RP11-762H8.2, KCNK17, PEX39, RP11-275F13.3, TSLIG1, CTAGE3P, USP17L19, AK8, KIAA0408, KRT18P65, FER, ASPRV1, CTD-3006G17.2, SPIN2A, ALDH5A1, CKS1BP6, CLEC14A, PDSS1P1, RP11-267J23.4, RP11-1415C14.4, MED31, TATDN1P1, GDPD1,
ERLEC1P1, RP11-134E15.2, CH507-9B2.4, LINC00680, RP11-322E11.1, HSP90AB4P, PTTG2, TOPORS, GOT2, JHY, POLG2, CH17-60O17.11, IGHVII-44-2D, SERBP1P5, TEX47, C20orf96, RP11-471B18.1, TYW2, EPHA7, VPS33B, VXN, RFC1, DLGAP1, TTLL11, KLHL35,
AC016894.1, SOWAHD, STX16-NPEPL1, ZBTB3, SLC2A3P1, SCNM1, SURF4, SMIM21, FANCD2P2, XPOTP1, ZNF214, RP11-43F13.1, MS4A8, RAPGEF2, SLC60A2P1, CCSER1, TRIM68, RP11-126O22.9, CTC-471F3.5, BDH2P1, CYP2C19, FANK1, IGHV1OR15-9, SAFB, TAS2R20,
GPS2, ARL14EP, NAPG, ZNF575, CMKLR2, KCNA7, ZMAT1, CIP2A, ZNF613, SMIM17, GGNBP1, HEATR3, ANKRD7, CCL8, WDR3, RP1-7G5.5, RCC2P6, HYLS1, RNFT1, MPHOSPH6, AC013470.8, PYGO1, DUX4, TAS2R46, DNAJC25
